# mineralocorticoid biosynthesis

Organism: Homo sapiens
Source: HumanCyc, ConsensusPathDB

Genes (3):
CYP11B1, CYP11B2, CYP21A2
